Organism: Homo sapiens
Source: Enrichr library TRANSFAC and JASPAR PWMs
Set type: genes with a predicted binding motif of a transcription factor near the promoter
Resource: http://jaspar.genereg.net/html/DOWNLOAD/

Genes (79):
AAR2, ABHD17B, AGAP1, AKAP12, AKAP8L, ANKRD49, AP5S1, APTX, BEAN1, BMP6, BTBD6, C10orf71, CFAP184, CHID1, COL4A1, DEK, DUSP7, EFCAB14, ELF5, EN2, GATA3, GLTPD2, GORAB, GRM6, HOXA10,
ICA1, IFT38, IL38, INAVA, ISL2, KCTD21, KLHL25, KLHL29, KLK5, LDHAL6B, LIM2, LMBRD2, LSM3, MATCAP2, MECOM, MIDEAS, MYL9, NAPRT, NCOA4, NEUROD4, NHLRC3, NOX5, NRN1L, PHF19, PLA2R1,
RAB30, RHBDF1, RHBDL1, RMDN3, RNF121, S100A14, SCAND1, SEC63, SELENBP1, SEMA3B, SLC12A4, SLC2A4RG, SMCO4, SMIM15, SNRPA1, SPATA2, SPESP1, SPTBN5, SUPT6H, THRA, TSSC4, USP33, USP35, VAC14, ZCCHC7,
ZDHHC12, ZG16, ZNF563, ZNF791

Set: NCOA1 (human)
